GO term: 1-alkyl-2-acetylglycerophosphocholine esterase activity
Species: Rattus norvegicus
Database: Gene Ontology annotations
Description: Catalysis of the reaction: a 1-O-alkyl-2-acetyl-sn-glycero-3-phosphocholine + H2O = 1-O-alkyl-sn-glycero-3-phosphocholine + acetate + H+.
Identifier: GO:0003847
Synonyms: 1-alkyl-2-acetyl-sn-glycero-3-phosphocholine acetohydrolase activity; 2-acetyl-1-alkylglycerophosphocholine esterase activity
Parent terms: is a carboxylic ester hydrolase activity
Aspect: molecular function
Evidence codes: IBA biological aspect of ancestor; IDA direct assay; IEA electronic annotation; IMP mutant phenotype; ISO sequence orthology; ISS sequence or structural similarity

Genes annotated directly (8):
- Aspg (asparaginase): enables, IMP PMID:9575212; IEA
- Lcat (lecithin cholesterol acyltransferase): enables, IEA; ISS; ISO
- Pafah1b2 (platelet-activating factor acetylhydrolase 1b, catalytic subunit 2): enables, IDA PMID:9660828; IEA; ISS; IBA
- Pafah1b3 (platelet-activating factor acetylhydrolase 1b, catalytic subunit 3): enables, IDA PMID:9660828; IEA; ISS; IBA
- Pafah2 (platelet-activating factor acetylhydrolase 2): enables, IDA PMID:10085103; IMP PMID:15456758; IEA; ISS; 2 more
- Pla2g10 (phospholipase A2, group X): enables, ISS; IEA; ISO
- Pla2g6 (phospholipase A2 group VI): enables, ISS; IEA
- Pla2g7 (phospholipase A2 group VII): enables, IEA; ISO
